Phenotype: intermittent monopolar cell growth
Species: Schizosaccharomyces pombe
Database: PomBase single-locus phenotype annotations
Description: A cellular process phenotype observed in the vegetative growth phase of the life cycle in which cells grow from one end, and do not grow continuously, but instead oscillate between periods of growth and pauses during which no growth occurs.
Identifier: FYPO:0003155
Synonyms: intermittent monopolar vegetative cell growth
Parent terms: is a abnormal vegetative cell growth

Genes whose perturbation gives this phenotype (2):
- mas5 (DNAJ domain-containing protein Mas5): mas5delta (deletion, microscopy) PMID:24146635
- ssa2 (heat shock protein Ssa2): ssa2delta (deletion, microscopy) PMID:24146635
